Organism: Homo sapiens
Source: Harmonizome dataset HMDB Metabolites of Enzymes
Set type: metabolite
Association: protein-metabolite associations by manual literature curation
Measurement: association by literature curation

Genes (34):
- MOGAT3 (monoacylglycerol O-acyltransferase 3)
- APOB (apolipoprotein B)
- APOA5 (apolipoprotein A5)
- CPT2 (carnitine palmitoyltransferase 2)
- CD36 (CD36 molecule (CD36 blood group))
- PNPLA3 (patatin like domain 3, 1-acylglycerol-3-phosphate O-acyltransferase)
- CPT1B (carnitine palmitoyltransferase 1B)
- LIPG (lipase G, endothelial type)
- CETP (cholesteryl ester transfer protein)
- MGLL (monoglyceride lipase)
- CEL (carboxyl ester lipase)
- LIPE (lipase E, hormone sensitive type)
- APOA1 (apolipoprotein A1)
- DGAT2 (diacylglycerol O-acyltransferase 2)
- LIPA (lipase A, lysosomal acid type)
- SLC27A1 (solute carrier family 27 member 1)
- LPL (lipoprotein lipase)
- MTTP (microsomal triglyceride transfer protein)
- PNPLA4 (patatin like domain 4, phospholipase and triacylglycerol lipase)
- LIPF (lipase F, gastric type)
- DGAT1 (diacylglycerol O-acyltransferase 1)
- PLB1 (phospholipase B1)
- PNLIP (pancreatic lipase)
- APOC3 (apolipoprotein C3)
- MOGAT2 (monoacylglycerol O-acyltransferase 2)
- CPT1A (carnitine palmitoyltransferase 1A)
- APOA4 (apolipoprotein A4)
- P4HB (prolyl 4-hydroxylase subunit beta)
- CES1 (carboxylesterase 1)
- PNLIPRP2 (pancreatic lipase related protein 2 (gene/pseudogene))
- PNLIPRP1 (pancreatic lipase related protein 1)
- APOE (apolipoprotein E)
- LIPC (lipase C, hepatic type)
- MOGAT1 (monoacylglycerol O-acyltransferase 1)

Set: TG(18:1(11Z)/22:6(4Z,7Z,10Z,13Z,16Z,19Z)/20:2n6)
Link: http://www.hmdb.ca/metabolites/HMDB49668
